OSCAR (Homo sapiens): relations recorded in curated interaction databases

OSCAR interacts with COL2A1 (BioGRID) [PMID 33961781]; FCAR (HPRD) [PMID 15085135]; HNF4A (BIND) [PMID 14988562]; TRIP10 (BioGRID) [PMID 33961781]; YTHDC1 (BioGRID) [PMID 34048709].